Organism: Macaca mulatta
Source: Gene Ontology annotations
Aspect: biological process
Evidence codes: IBA biological aspect of ancestor; IEA electronic annotation

Genes annotated directly (5):
- AIFM3 (apoptosis inducing factor mitochondria associated 3): involved in, IBA; IEA
- BBC3 (BCL2 binding component 3): involved in, IBA
- CASP3 (caspase 3): involved in, IBA; IEA
- CASP7 (caspase 7): involved in, IBA
- F7FL02: involved in, IBA

Genes annotated directly: involved in, IEA (9):
CASP8, TAOK1, NPR2, NXPE3, CIDEB, CECR2, STK24, CIDEC, CTSD

Further genes annotated to more specific terms (22):
DEDD2 ACVR1C BLCAP DNASE2B BOK XKR4 EXOG VPS54 DICER1 FOXL2 DNASE2 DFFA TRPC5 ERN2 DNASE1L3 CDK5RAP3 XKR8 PLSCR2 XKR7 TOP2A DFFB GPER1

GO term: execution phase of apoptosis
A stage of the apoptotic process that starts with the controlled breakdown of the cell through the action of effector caspases or other effector molecules (e.g. cathepsins, calpains etc.). Key steps of the execution phase are rounding-up of the cell, retraction of pseudopodes, reduction of cellular volume (pyknosis), chromatin condensation, nuclear fragmentation (karyorrhexis), plasma membrane blebbing and fragmentation of the cell into apoptotic bodies. When the execution phase is completed, the cell has died.
Identifier: GO:0097194
Synonyms: execution phase of apoptotic process
Parent terms: is a cellular process; part of apoptotic process
Child terms with annotated genes: cellular component disassembly involved in execution phase of apoptosis (17); phosphatidylserine exposure on apoptotic cell surface (5)
